GO term: protein-N(PI)-phosphohistidine-carbohydrate phosphotransferase activity
Species: Pseudomonas aeruginosa PAO1
Database: Gene Ontology annotations
Description: Catalysis of the PEP-dependent, phosphoryl transfer-driven transport of substances across a membrane. The transport happens by catalysis of the reaction: protein N-phosphohistidine + sugar(out) = protein histidine + sugar phosphate(in). This differs from primary and secondary active transport in that the solute is modified during transport.
Identifier: GO:0008982
Synonyms: PEP--sugar phosphotransferase enzyme II activity; protein-Np-phosphohistidine-sugar phosphotransferase activity
Parent terms: is a carbohydrate transmembrane transporter activity; is a phosphotransferase activity, alcohol group as acceptor; is a active transmembrane transporter activity
Child terms with annotated genes: protein-N(PI)-phosphohistidine-fructose phosphotransferase system transporter activity (1)
Aspect: molecular function
Evidence codes: IEA electronic annotation

Genes annotated directly (3):
- fruA (PTS system fructose-specific transporter subunit IIBC): enables, IEA
- PA3761 (N-acetyl-D-glucosamine phosphotransferase system transporter): enables, IEA
- ptsN (nitrogen regulatory IIA protein): enables, IEA
